Transcription factor: HOXB7 (homeobox B7)
Species: Homo sapiens
Database: ChEA3, Enrichr query co-occurrence library
Content: the 300 genes that most often appear with the factor in gene lists submitted for enrichment analysis

Co-occurring genes (299):
HOXB6, HOXB5, HOXB8, HOXB3, HOXB2, HOXC6, HOXA5, HOXB4, HOXB9, AURKB, HOXA10, BHLHE40, HOXC8, HOXA7, PXDN, EGR1, CCND1, NCOA3, COL1A1, HOXC4, HOXC9, MECOM, TGFBI, GATA3, DDR2,
CXCL10, FOXC1, NR2F2, FOS, TINAGL1, CSTB, HOOK2, ID1, CAV1, EMP1, ETS1, MSX1, HOXA9, PITX1, HOXC10, HOXD8, DLEC1, IGFBP3, TIMP3, CCN1, HOXA3, TFAP2A, MEIS1, GDF15, GATD3,
ID3, SOX9, PRSS23, CYP1B1, IGFBP5, JUN, PLAU, LRIG1, TBX2, LGALS1, ATF3, COL5A1, SERPINB8, KLF4, CCN2, SGK1, MYC, DUSP6, HMGA2, IRX3, MEIS2, SOX4, WNT5A, CCND2, TBX3,
CDKN1A, S100A6, HSPB1, HOXA4, NR2F1, ANXA1, PHLDA1, EPAS1, PPARG, HOXA2, FHL2, LEF1, MRTFA, IER3, ANXA2, SERPINE2, SPARC, ADAMTS1, DPYSL2, CCL2, IGFBP4, GATA2, CD44, TWIST1, PMEPA1,
PTP4A3, FOXD1, EFNA1, KRT19, TXNIP, PKN1, COL3A1, FADS1, KRT18, FST, MLF2, CELSR1, PCDHB16, OSER1, LOXL2, CDKN2A, COL4A1, HOXD10, GNG11, FN1, ITM2C, LGALS3, COL5A2, PRNP, SNAI2,
FOSL1, SOCS2, MGLL, VIM, CXXC1, PRDM1, DDIT4, BMP4, COL4A2, PDGFRA, EFNB2, ID2, HTRA1, SMIM29, TNC, TOP2A, PLPPR3, MAFB, CEBPB, DUSP4, EDN1, HEY1, S100A4, S100A10, FOSB,
IGFBP2, PRRX1, PITX2, ADM, CXCR4, THBS1, RRM2, TAGLN2, PXMP2, HOOK1, DKK1, ETS2, POLR2D, TGFBR3, VCAN, LPAR1, SERPINH1, CDKN2B, COL1A2, HOXA1, PLAUR, COL18A1, ARL4C, NT5E, TNS3,
NDRG1, TM4SF1, OSR2, CEBPD, MAF, HOXD9, CA2, FSCN1, NIBAN1, FABP5P1, TGFBR2, FOXF2, ENC1, HHAT, DHRS3, NQO1, MGST1, HOXC5, CPA4, NFIB, SIX1, TGM2, FLI1, C1QTNF1, KLF5,
RUNX2, REXO2, FZD2, SLC16A3, SERPINE1, PGF, PTGS2, NR4A2, CADM1, TIMP1, EBF1, TFPI, CTHRC1, CHEK2, NRP1, KLF6, RGS2, AXL, ACTA2, GPNMB, F2R, HMGA1, TGFB2, CAMK2N1, EGR2,
FOXA1, POSTN, CD9, CEBPA, EMP3, DSP, CXCL12, SFRP1, KRT7, LGALS13, ETV4, CRIP2, DUSP12, VSIG2, FGFR1, GPX3, LGALS3BP, NRN1, PTGDS, APOE, BASP1, LAMB1, ATP1B1, SLC7A11, PDGFC,
HMOX1, EGR3, IFIT3, AKAP12, LUM, DUSP5, LPL, NFATC1, ADGRG1, TAGLN, SPHK1, FSTL1, GATA6, MMP9, LGALSL, FZD7, LHX2, FANCA, CNTN1, ISG15, PCDH7, IGFBP7, KCNN4, CHST11, SULF2,
FOXF1, EPHA2, CAVIN2, MYOF, HLX, NFIA, SATB1, KIF26B, GJA1, TNFAIP3, ADORA2B, PBK, ALDH1A3, GPRC5A, IFITM3, EPCAM, LCN2, AMIGO2, THBD, MT2A, JUNB, IGF2, SLC7A5, KRT8
